microRNA set: GO0004144 diacylglycerol o acyltransferase activity
Species: Homo sapiens
Database: miEAA, miRWalk GO mature

microRNAs (4):
- hsa-miR-125b-5p
- hsa-miR-183-5p
- hsa-miR-26b-5p
- hsa-miR-484
